Organism: Homo sapiens
Source: Rat Genome Database disease ontology annotations
Evidence codes: IAGP association of genotype and phenotype; IDA direct assay; IEP expression pattern; ISO sequence orthology

Genes annotated directly (8):
- FAS (Fas cell surface death receptor): IEP PMID:9182923
- FBN1 (fibrillin 1): IDA PMID:10395706
- HLA-DRB1 (major histocompatibility complex, class II, DR beta 1): IAGP PMID:12559632
- IFNG (interferon gamma): IEP PMID:19684145
- SNRPB (small nuclear ribonucleoprotein polypeptides B and B1): IDA PMID:2968364
- SNRPC (small nuclear ribonucleoprotein polypeptide C): IDA PMID:10555891
- TLR3 (toll like receptor 3): ISO PMID:16453294
- TNF (tumor necrosis factor): IEP PMID:19684145

Disease: mixed connective tissue disease
A collagen disease that is considered an overlap of three diseases, systemic lupus erythematosus, scleroderma, and polymyositis with very high titers of circulating antinuclear antibody to a ribonucleoprotein antigen.
Identifier: DOID:3492
Synonyms: connective tissue disease overlap syndrome; MCTD; mixed collagen vascular disease; Sharp Syndrome
Parent terms: is a autoimmune disease of musculoskeletal system; is a syndrome; is a primary immunodeficiency disease; is a collagen disease
